# positive regulation of TORC1 signaling

Organism: Homo sapiens
Source: Gene Ontology annotations
Aspect: biological process
Evidence codes: IBA biological aspect of ancestor; IDA direct assay; IEA electronic annotation; IMP mutant phenotype; ISS sequence or structural similarity; NAS non-traceable author statement

Any process that activates or increases the frequency, rate or extent of TORC1 signaling.

Genes annotated directly (57):
- AKT1 (AKT serine/threonine kinase 1): involved in, IDA PMID:12172553; IDA (part of cellular response to insulin stimulus) PMID:17386266; IDA PMID:24529379; IDA PMID:30514904; 2 more
- ATP6AP1 (ATPase H+ transporting accessory protein 1): involved in, IDA (part of cellular response to amino acid stimulus) PMID:22053050; ISS; IEA
- ATP6V0C (ATPase H+ transporting V0 subunit c): involved in, IDA PMID:22053050
- ATP6V0D1 (ATPase H+ transporting V0 subunit d1): involved in, IDA PMID:22053050
- ATP6V1A (ATPase H+ transporting V1 subunit A): involved in, IDA PMID:22053050
- ATP6V1D (ATPase H+ transporting V1 subunit D): involved in, IDA PMID:22053050
- ATP6V1E1 (ATPase H+ transporting V1 subunit E1): involved in, IDA (part of cellular response to amino acid stimulus) PMID:22053050
- CASTOR1 (cytosolic arginine sensor for mTORC1 subunit 1): involved in, IDA (part of cellular response to L-arginine) PMID:26972053
- CLEC16A (C-type lectin domain containing 16A): involved in, IMP PMID:28223137
- CSNK1A1 (casein kinase 1 alpha 1): involved in, IDA PMID:22017875; IDA PMID:22017877
- CTNS (cystinosin, lysosomal cystine transporter): involved in, IEA
- CUL3 (cullin 3): involved in, IDA (part of cellular response to amino acid stimulus) PMID:29769719
- EP300 (EP300 lysine acetyltransferase): involved in, IDA PMID:30197302; IDA PMID:32561715
- FLCN (folliculin): involved in, IDA PMID:32612235; IDA PMID:34597140; IDA PMID:36103527; IDA PMID:37079666; 2 more
- FNIP1 (folliculin interacting protein 1): involved in, IDA PMID:24081491; IDA PMID:34597140; IDA PMID:37079666; IDA PMID:39423796
- FNIP2 (folliculin interacting protein 2): involved in, IDA (has input UniProtKB:Q76JQ2) PMID:19914239; IDA PMID:34597140; IDA PMID:36103527; IDA PMID:39423796
- GPR137B (G protein-coupled receptor 137B): involved in, IMP PMID:31036939; IBA
- GPR155 (G protein-coupled receptor 155): involved in, IDA PMID:36007018
- KLHL22 (kelch like family member 22): involved in, IMP PMID:29769719; IBA; IEA
- LAMTOR1 (late endosomal/lysosomal adaptor, MAPK and MTOR activator 1): involved in, IDA (part of cellular response to nutrient levels) PMID:22980980; IDA PMID:28935770; IDA PMID:29123114; IDA PMID:29158492; 3 more
- LAMTOR2 (late endosomal/lysosomal adaptor, MAPK and MTOR activator 2): involved in, IDA (part of cellular response to nutrient levels) PMID:22980980; IDA PMID:28935770; IDA PMID:29123114; IDA PMID:29158492; 1 more
- LAMTOR3 (late endosomal/lysosomal adaptor, MAPK and MTOR activator 3): involved in, IDA (part of cellular response to nutrient levels) PMID:22980980; IDA PMID:28935770; IDA PMID:29123114; IDA PMID:29158492; 1 more
- LAMTOR4 (late endosomal/lysosomal adaptor, MAPK and MTOR activator 4): involved in, IDA (part of cellular response to nutrient levels) PMID:22980980; IDA PMID:28935770; IDA PMID:29123114; IDA PMID:29158492
- LAMTOR5 (late endosomal/lysosomal adaptor, MAPK and MTOR activator 5): involved in, IDA (part of cellular response to nutrient levels) PMID:22980980; IDA PMID:28935770; IDA PMID:29123114; IDA PMID:29158492; 1 more
- LARS1 (leucyl-tRNA synthetase 1): involved in, IMP PMID:22424946
- MAT2A (methionine adenosyltransferase 2A): involved in, IDA (part of cellular response to methionine) PMID:38006878
- MIOS (meiosis regulator for oocyte development): involved in, NAS PMID:23723238; IDA PMID:35831510; IDA PMID:36528027; IBA; 1 more
- OGT (O-linked N-acetylglucosamine (GlcNAc) transferase): involved in, IDA PMID:37541260
- OTUB1 (OTU deubiquitinase, ubiquitin aldehyde binding 1): involved in, IDA PMID:35927303
- OTUD5 (OTU deubiquitinase 5): involved in, IMP PMID:33110214; IBA
- PIH1D1 (PIH1 domain containing 1): involved in, IMP (occurs in mammary gland epithelial cell) PMID:24036451
- PIM1 (Pim-1 proto-oncogene, serine/threonine kinase): involved in, IDA PMID:31548394; IBA
- PIP4P1 (phosphatidylinositol-4,5-bisphosphate 4-phosphatase 1): involved in, IMP PMID:29644770
- PRMT1 (protein arginine methyltransferase 1): involved in, IDA PMID:38006878; ISS
- RBX1 (ring-box 1): involved in, IDA (part of cellular response to amino acid stimulus) PMID:29769719
- RHEB (Ras homolog, mTORC1 binding): involved in, IDA PMID:12172553; IDA PMID:12842888; IDA PMID:12906785; IDA PMID:15340059; 9 more
- RNF167 (ring finger protein 167): involved in, IDA PMID:33594058
- RPS6KB1 (ribosomal protein S6 kinase B1): involved in, IDA (part of cellular response to nutrient) PMID:22017876
- RRAGA (Ras related GTP binding A): involved in, NAS PMID:23723238; IMP PMID:25936802; IDA PMID:31601708; IDA PMID:31601764; 2 more
- RRAGB (Ras related GTP binding B): involved in, IMP PMID:22424946; NAS PMID:23723238; IBA; IEA
- RRAGC (Ras related GTP binding C): involved in, NAS PMID:23723238; IMP PMID:26691987; IDA PMID:31601708; IDA PMID:31601764; 6 more
- RRAGD (Ras related GTP binding D): involved in, IMP PMID:22424946; NAS PMID:23723238; IMP PMID:34607910; IBA; 1 more
- SAMTOR (S-adenosylmethionine sensor upstream of mTORC1): involved in, IDA (part of cellular response to methionine) PMID:29123071
- SEC13 (SEC13 homolog, nuclear pore and COPII component): involved in, NAS PMID:23723238; IDA PMID:35831510; IDA PMID:36528027
- SEH1L (SEH1 like nucleoporin): involved in, NAS PMID:23723238; IMP PMID:25457612; IDA PMID:35831510; IDA PMID:36528027; 1 more
- SESN2 (sestrin 2): involved in, IDA (part of cellular response to L-leucine) PMID:26449471; IDA (part of cellular response to L-leucine) PMID:26586190
- SIK3 (SIK family kinase 3): involved in, IMP PMID:30232230
- SLC38A9 (solute carrier family 38 member 9): involved in, IDA PMID:28336668; IDA PMID:30181260
- SRC (SRC proto-oncogene, non-receptor tyrosine kinase): involved in, IDA PMID:35927303
- SRMS (src-related kinase lacking C-terminal regulatory tyrosine and N-terminal myristylation sites): involved in, IDA PMID:35927303
- STAMBPL1 (STAM binding protein like 1): involved in, IDA (part of cellular response to L-leucine) PMID:35114100; IBA
- SYK (spleen associated tyrosine kinase): involved in, IDA PMID:34634301
- TBK1 (TANK binding kinase 1): involved in, IDA PMID:29150432
- USP32 (ubiquitin specific peptidase 32): involved in, IMP PMID:36476874; IBA
- USP4 (ubiquitin specific peptidase 4): involved in, IDA PMID:30514904
- WDR24 (WD repeat domain 24): involved in, NAS PMID:23723238; IDA PMID:35831510; IDA PMID:36528027; IMP PMID:36577058; 3 more
- WDR59 (WD repeat domain 59): involved in, NAS PMID:23723238; IDA PMID:35831510; IDA PMID:36528027; IBA

Genes annotated directly: involved in, IBA (5):
- USP6 (ubiquitin specific peptidase 6)
- RHEBL1 (RHEB like 1)
- GPR137 (G protein-coupled receptor 137)
- WAC (WW domain containing adaptor with coiled-coil)
- GPR137C (G protein-coupled receptor 137C)

Complexes and other annotated entities (5):
- RAG guanosine triphosphatase complex, RAGA-RAGD variant: involved in, NAS PMID:23723238
- GATOR2 complex: involved in, NAS PMID:23723238
- RAG guanosine triphosphatase complex, RAGB-RAGD variant: involved in, NAS PMID:23723238
- RAG guanosine triphosphatase complex, RAGB-RAGC variant: involved in, NAS PMID:23723238
- RAG guanosine triphosphatase complex, RAGA-RAGC variant: involved in, NAS PMID:23723238

Identifier: GO:1904263
Synonyms: positive regulation of TORC1 signal transduction; up regulation of TORC1 signal transduction; up regulation of TORC1 signaling; up-regulation of TORC1 signal transduction; up-regulation of TORC1 signaling; upregulation of TORC1 signal transduction
Parent terms: is a positive regulation of TOR signaling; is a regulation of TORC1 signaling
Regulates: positively regulates TORC1 signaling
